regulation of angiogenesis
Homo sapiens, Gene Ontology annotations

Any process that modulates the frequency, rate or extent of angiogenesis.

Identifier: GO:0045765
Parent terms: is a regulation of anatomical structure morphogenesis; is a regulation of vasculature development
Regulates: regulates angiogenesis
Child terms with annotated genes: negative regulation of angiogenesis (154); positive regulation of angiogenesis (183); regulation of vascular wound healing (14); regulation of sprouting angiogenesis (66); regulation of blood vessel branching (7)
Aspect: biological process
Further genes annotated only to more specific terms: 313
Evidence codes: IBA biological aspect of ancestor; IC inferred by curator; IDA direct assay; IEA electronic annotation; IMP mutant phenotype; ISS sequence or structural similarity; NAS non-traceable author statement; TAS traceable author statement

Genes annotated directly (27):
- BMPER (BMP binding endothelial regulator): involved in, IBA
- CCM2 (CCM2 scaffold protein): involved in, NAS PMID:17657516
- CTNNB1 (catenin beta 1): involved in, TAS PMID:18756595
- CXCL13 (C-X-C motif chemokine ligand 13): involved in, NAS PMID:11708770
- EMP2 (epithelial membrane protein 2): involved in, IDA PMID:23334331; IMP PMID:23439602
- ERBB2 (erb-b2 receptor tyrosine kinase 2): involved in, NAS PMID:15609325
- ETS1 (ETS proto-oncogene 1, transcription factor): involved in, IMP PMID:15592518
- FGF2 (fibroblast growth factor 2): involved in, TAS PMID:20011604
- GPNMB (glycoprotein nmb): involved in, NAS PMID:20711474
- HMOX1 (heme oxygenase 1): involved in, TAS PMID:17652371
- IL6 (interleukin 6): involved in, IC PMID:8557680
- KRIT1 (KRIT1 ankyrin repeat containing): involved in, NAS PMID:17657516
- KRT1 (keratin 1): involved in, NAS PMID:11290596
- LEP (leptin): involved in, IDA PMID:11460888
- MIR132 (microRNA 132): acts upstream of negative effect, ISS (part of negative regulation of cellular response to oxidative stress)
- NF1 (neurofibromin 1): involved in, IMP PMID:17404841
- OR10J5 (olfactory receptor family 10 subfamily J member 5): involved in, IMP PMID:25791473; IEA
- PDCD10 (programmed cell death 10): involved in, NAS PMID:17657516
- PDE3B (phosphodiesterase 3B): involved in, IMP PMID:21840392
- PIK3CG (phosphatidylinositol-4,5-bisphosphate 3-kinase catalytic subunit gamma): involved in, IMP PMID:21840392
- RAPGEF3 (Rap guanine nucleotide exchange factor 3): involved in, IMP PMID:21840392
- RNH1 (ribonuclease/angiogenin inhibitor 1): involved in, IDA PMID:3470787; IBA
- SFRP1 (secreted frizzled related protein 1): involved in, ISS
- SP100 (SP100 nuclear body protein): involved in, IMP PMID:15592518
- VASH1 (vasohibin 1): involved in, IEA; IBA
- VASH2 (vasohibin 2): involved in, IEA; IBA
- WARS1 (tryptophanyl-tRNA synthetase 1): involved in, IDA PMID:11773625; IDA PMID:11773626

Genes annotated directly: involved in, ISS; IEA (5):
ADGRA2, EGLN1, EPHA2, PLXND1, TSPAN12

Genes annotated directly: involved in, IEA (5):
TNFRSF12A, EFNA1, ITGA5, RECK, TEK

Shown not to apply (2):
- MIR199B (microRNA 199b)
- MIR199A1 (microRNA 199a-1)

Complexes and other annotated entities (1):
- CCM endothelial permeability complex: involved in, NAS PMID:17657516
